# optic nerve head

Organism: Danio rerio
Source: ZFIN single-gene phenotypes, by affected structure or process
Aspect: zebrafish anatomy

Portion of cranial nerve II where large fascicles of axons from the optic fiber layer come together prior to leaving the eye.

Genes whose perturbation gives this phenotype (4):
- alcama (activated leukocyte cell adhesion molecule a): (axon absent) WT + MO1-alcama + MO1-tp53 ZDB-PUB-090106-20; (decreased size) WT + MO1-alcama + MO1-tp53 ZDB-PUB-090106-20
- apc (APC regulator of WNT signaling pathway): (decreased thickness) apc<zf134/zf134> ZDB-PUB-090319-17
- atxn7 (ataxin 7): (fasciculation) cu2Tg; jh1Tg; q20Tg + MO1-atxn7 ZDB-PUB-181118-11
- lrp2a (low density lipoprotein receptor-related protein 2a): (increased diameter) lrp2a<mw1/mw1> ZDB-PUB-110706-13; (increased size) lrp2a<mw1/mw1> ZDB-PUB-110317-36

Identifier: ZFA:0001625
Synonyms: optic nerve heads
Parent terms: is a anatomical entity; is a nerve; part of cranial nerve II
